Bone marrow_CT2_promonocyte
Homo sapiens, Harmonizome dataset HuBMAP ASCT+B Augmented with RNA-seq Coexpression

Set type: cell type
Association: gene-cell type associations from curated genetic association studies
Measurement: association by various assays and literature curation

Genes (12):
S100A4 KIT MME CD300E CST3 CCR2 CD34 S100A6 CD38 CD14 CX3CR1 HLA-DRA
